Organism: Rattus norvegicus
Source: Rat Genome Database disease ontology annotations
Evidence codes: ISO sequence orthology

Genes annotated directly (6):
- Rnasel (ribonuclease L): severity, ISO PMID:11967338 | susceptibility, ISO PMID:20943971
- Mavs (mitochondrial antiviral signaling protein): treatment, ISO PMID:26849062
- Was (WASP actin nucleation promoting factor): severity, ISO PMID:15681416
- Eif2ak2 (eukaryotic translation initiation factor 2-alpha kinase 2): severity, ISO PMID:11967338 | susceptibility, ISO PMID:20943971
- Ripk3 (receptor-interacting serine-threonine kinase 3): exacerbates, ISO PMID:19524513
- Foxp3 (forkhead box P3): ISO PMID:20548030

Disease: vaccinia
A viral infectious disease that results in infection, located in skin, has material basis in Vaccinia virus (Orthopoxvirus vaccinia), which is used as a live vaccine against smallpox. The virus is transmitted by contact with the vaccination site before it has healed, or transmitted by fomites that have been contaminated with live virus from the vaccination site. The infection has symptom rash, has symptom fever, and has symptom body aches.
Identifier: DOID:3298
Synonyms: vaccinia infection; vaccinia infections; vaccinias; vaccinia virus infection; vaccinia virus infections
Parent terms: is a milker's nodule
